resistance to chemicals: decreased (lancovutide)
Saccharomyces cerevisiae S288C, Saccharomyces Genome Database phenotype annotations

Parent terms: is a resistance to chemicals: decreased

Genes whose perturbation gives this phenotype (7):
- ANY1 (Any1p): null, classical genetics, lancovutide is duramycin PMID:28057802
- CSG2 (mannosylinositol phosphorylceramide synthase regulatory subunit): null, classical genetics PMID:19966303
- DRS2 (aminophospholipid-translocating P4-type ATPase DRS2): null, classical genetics PMID:31786280
- FPK1 (serine/threonine protein kinase FPK1): reduction of function, classical genetics PMID:19966303
- LEM3 (Lem3p): null, classical genetics, lancovutide (duramycin) binds specifically to cell surface phosphatidylethanolamine PMID:25359886; null, classical genetics, lancovutide is duramycin PMID:28057802
- NEO1 (aminophospholipid-translocating P4-type ATPase NEO1): reduction of function, classical genetics, < 75% of wildtype growth, partial loss of function in maintaining PS/PE asymmetry PMID:31786280; reduction of function, classical genetics, ~60% growth of wildtype, partial loss of PE asymmetry PMID:31786280; reduction of function, classical genetics, <75% of wildtype growth PMID:31786280; 1 more
- YPK1 (serine/threonine protein kinase YPK1): overexpression, classical genetics PMID:19966303
